TBX10 (T-box transcription factor 10)
Homo sapiens, ChEA3 tissue library, innate immunity

Content: genes co-expressed with the factor in samples of this tissue

Co-expressed genes (300):
ASIC2, CDR1, LRRC4C, NXPH1, SCRN1, MPDZ, AFDN, MAP1B, LRP6, YES1, RUFY3, TNKS, MAGI3, ZFHX4, ARL10, PEG3, ERBB4, CDC42BPA, TOX3, PCDHA6, TJP1, PDE3A, PNMA2, PPP1R9A, PREX2,
NOS1AP, PLXNA2, DYNC1H1, GLI3, PTPRT, PCLO, FAT3, DYNC2H1, WASF3, MCC, MAGI2, ERC1, TENM3, ABI2, NBEA, BICD1, TMEM200C, DENND2A, MTCL3, KIF1B, EPHA5, AXIN2, SPTBN1, ENAH, COL11A1,
FAT1, DLG5, NCKAP5, GPRASP1, LIFR, ARHGEF9, WWTR1, BSN, LCA5, PCYT1B, YAP1, NINL, MYH10, LRCH2, KIAA1549L, NRCAM, C14orf132, IRS1, ZNF532, WNK3, PRRC2B, AKT3, SDK1, TP53BP1, PARD3,
DZIP1, DACH1, FBXO11, CNTNAP2, MAP4K4, CCDC102B, NCKAP1, KIF5A, EFNB2, ZFYVE9, PCDH7, GAB1, MID1, APP, CLVS2, EGLN1, KIF5C, MAGI1, FIGN, LRP2, ANKRD50, VGLL3, NSD3, MYEF2, ANK2,
RSF1, ZNF711, TTLL7, DAB1, RORA, TMEM178B, PRICKLE2, ASXL3, SMARCA1, INHBB, TMEM47, TRIM2, PODXL, RP3-403A15.5, PAX3, ZNF608, LRP1B, SOX9, FAM184A, ST8SIA1, GUCY1A2, ARK2C, ARHGAP39, ROBO1, PCDHB2,
DCLK1, SCN8A, GSK3B, ZEB1, SYT11, GRIA3, PTPN13, COL4A5, GPR161, AKAP6, NAV2, ADGRL2, ZIC3, SCN3A, FRAS1, FZD3, PABPC5, NOVA2, PTPRF, MBOAT2, CACNB1, MTCL1, NES, CBX5, KIAA1549,
CHST9, LRATD1, PTPN21, KCNB2, MAP2, GPRASP2, NTRK2, CADM2, WNT3, CPLX2, FNBP1L, TMEFF1, MSL1, DHX40, ARMCX4, JAM2, CECR2, LRP4, CELSR2, KALRN, CBX1, SAMD8, PTPN11, FBXL7, AP2B1,
DCC, STOX2, LRRTM2, GRIK3, PYGO1, SACS, AGAP1, DST, TENM1, ADCYAP1R1, MN1, ENOX1, PCDHB5, LAMA2, TMEFF2, KMT2A, ADGRL3, RCN1, RFX3, SLC12A2, DLG2, PGM2L1, ABAT, KIF1A, KIF3C,
SLC1A2, NEO1, IGF2BP2, FAT4, PRKCI, PTPRZ1, ADAM22, MARK1, ZNF354C, TRPC1, YLPM1, CNN3, CFDP1, TTC3, CHST3, SLC8A3, KCNQ3, ZIC4, CSMD2, RAB6B, PARD3B, CELSR3, SORBS2, COL5A2, PCDH10,
FAM171B, USP22, PGAP1, TMEM132D, DYNC1LI2, UNC5D, NOL4, UNC5C, CXADR, ADCY1, SV2A, CC2D2A, AMOTL1, GOLGA2P10, SMC3, GOLGA6L9, QKI, IGFBPL1, CSRNP3, ZNF334, TRIM45, PNMA8A, MMP16, NR3C2, PCDHB10,
RELN, GRIA4, MEGF10, CNTN4, ZNF536, PCDHGB7, MLF1, SYT16, CTNND2, TMEM65, DENND5B, VANGL2, PCDHA11, LIMCH1, LSM14A, PBX1, CDKL2, NFASC, THBS4, PLCB1, SCN3B, PCDH17, LRATD2, FER, BOD1L1,
ADGRB3, KIAA1958, TNIK, SLC4A10, SGCB, ADGRA3, ARHGAP21, RBFOX2, TCEAL7, KIF3A, TRIM9, NMNAT2, SORBS1, OBSCN, ROBO2, PDZRN3, MAP6, KLHL23, CADPS, FGF11, STK33, PAK3, XKR7, ITSN1, EPB41L4B
